microRNA set: mir-3068
Organism: Rattus norvegicus
Source: miEAA, miRBase Family precursor

microRNAs (1):
- rno-mir-3068
